Organism: Homo sapiens
Source: LncTarD

Positively regulated targets (6):
- CDK14 (cyclin dependent kinase 14): Papillary thyroid carcinoma, ceRNA(miR-431-5p), cell proliferation(+);cell growth(+);cell viability(+);cell cycle(+);apoptosis process(-); PMID 32602632
- FOXM1 (forkhead box M1): Cervical cancer, ceRNA(miR-361-5p), cancer progression(+); PMID 30856345
- GRB2 (growth factor receptor bound protein 2): Non-small cell lung cancer, ceRNA(miR-362-3p), cell proliferation(+);cell migration(+);cell invasion(+);tumor growth(+);cell metastasis(+); PMID 32364763
- HDAC3 (histone deacetylase 3): Colorectal cancer, ceRNA(miR-619-5p), cell proliferation(+);cell migration(+);cell invasion(+); PMID 30912164
- MBNL3 (muscleblind like splicing regulator 3): Non-small cell lung cancer, ceRNA(miR-302a), cell proliferation(+);apoptosis process(-); PMID 31928130
- ZFP91 (ZFP91 zinc finger protein, atypical E3 ubiquitin ligase): Acute myeloid leukemia, ceRNA(miR-188-5p), cell proliferation(+);cell cycle(+);apoptosis process(-);tumor growth(+); PMID 31062614

Negatively regulated targets (3):
- CDKN1A (cyclin dependent kinase inhibitor 1A): Esophagus squamous cell carcinoma, cell proliferation(+);cell invasion(-); Non-small cell lung cancer, histone modification, cell proliferation(+); PMID 29552140, 27154193
- TWF1 (twinfilin actin binding protein 1): Pancreatic cancer, ceRNA(miR-142-3p), cell proliferation(+);epithelial to mesenchymal transition(+);chemoresistance(+);apoptosis process(-); PMID 31619579
- miR-361-5p: Cervical cancer, sponge, cancer progression(+); PMID 30856345

Targets, other relation (1):
- SUZ12 (SUZ12 polycomb repressive complex 2 subunit): Non-small cell lung cancer, interact with protein, cell proliferation(+); PMID 27154193

Regulator (lncRNA or gene): SBF2-AS1 (SBF2 antisense RNA 1)
